Organism: Homo sapiens
Source: Gene Ontology annotations
Aspect: cellular component
Evidence codes: IPI physical interaction

Genes annotated directly (2):
- QTRT1 (queuine tRNA-ribosyltransferase catalytic subunit 1): part of, IPI with QTRT2 PMID:20354154
- QTRT2 (queuine tRNA-ribosyltransferase accessory subunit 2): part of, IPI with QTRT1 PMID:20354154

GO term: tRNA-guanine transglycosylase complex
A protein complex that catalyzes the base-exchange of a guanine residue with queuine at the wobble position of the anticodon of tRNAs. The eukaryotic tRNA-guanine transglycosylase exists as a heterodimer of a catalytic subunit (QTRT1 in humans) and an accessory subunit (QTRT2 in humans), whereas the bacterial enzyme is homodimeric.
Identifier: GO:0120507
Synonyms: queuine tRNA-ribosyltransferase complex; TGT
Parent terms: is a transferase complex
